Organism: Gallus gallus
Source: Gene Ontology annotations
Aspect: molecular function
Evidence codes: IBA biological aspect of ancestor; IEA electronic annotation; ISS sequence or structural similarity

Genes annotated directly (6):
- MTMR6 (myotubularin related protein 6): enables, IBA; IEA
- MTMR4 (myotubularin related protein 4): enables, IBA; IEA
- MTMR8 (myotubularin related protein 8): enables, IBA; ISS; IEA
- MTMR1 (myotubularin related protein 1): enables, IBA; IEA
- MTMR14 (myotubularin related protein 14): enables, IEA; IBA
- MTMR2 (myotubularin related protein 2): enables, IBA; IEA; ISS

Genes annotated directly: enables, IEA (4):
- MTMR3 (myotubularin related protein 3)
- SYNJ1 (synaptojanin 1)
- PTEN
- SACM1L

GO term: phosphatidylinositol-3-phosphate phosphatase activity
Catalysis of the reaction: 1-phosphatidyl-1D-myo-inositol 3-phosphate + H2O = 1-phosphatidyl-1D-myo-inositol + phosphate.
Identifier: GO:0004438
Synonyms: phosphatidylinositol-3-phosphatase activity
Parent terms: is a phosphatidylinositol monophosphate phosphatase activity
